Organism: Homo sapiens
Source: MSigDB 2026.2.Hs, BioCarta pathways

Members (10):
ATP5F1A GPD2 NDUFA1 SDHA SDHB SDHC SDHD SLC25A4 SLC25A6 UQCRC1

Gene list: BIOCARTA_ETC_PATHWAY
Electron Transport Reaction in Mitochondria. The body gets energy through the oxidation of food such as glucose and fatty acids. The chemical energy contained in these foods is extracted and converted until it reaches a common form, the high-energy phosphate bonds of ATP. The hydrolysis of ATP is highly favorable and is coupled to a variety of energetically unfavorable processes to drive them forward. How is the energy of glucose captured and converted to make ATP? Most of the energy of glucose or fatty acids is extracted through oxidation to produce the reduced high-energy electron carriers NADH and FADH2. From there, the energy is transferred next to the electron transport system associated with the mitochondrial inner membrane. This chain includes a series of protein complexes and non-membrane cofactors that transfer the electrons from NADH and FADH2 in a series of redox reactions from carrier to carrier. Oxygen is the final electron acceptor at the end of the chain, resulting in the production of water. The oxygen we breath, and which is transported by hemoglobin in the blood to all of the tissues, serves this purpose and allows electron transport to occur. As the electrons pass through the chain, they transfer their energy to the complexes, which use the energy to pump protons out of the mitochondrial matrix, creating a proton gradient across the inner mitochondrial membrane. The chemical energy that started with glucose, and was transferred to NADH and FADH2, is then converted to the energy of a concentration gradient. The inner mitochondrial membrane is impermeable to protons on its own, so the energy of the proton gradient is stable, waiting to be recaptured. The energy is recaptured by ATP synthase in the inner mitochondrial membrane. This enzyme allows protons to flow back down their concentration gradient across the membrane, and in the process uses the energy of the gradient to drive ATP synthesis. The movement of the electrons through electron transport, the proton gradient and ATP synthesis are all coupled processes that require each other to occur. The cell does not store energy as ATP, but only has enough ATP on hand for its immediate energy needs. If electron transport ceases or is inhibited, then ATP synthesis also rapidly halts. This regulation ensures that ATP production closely matches the needs of the cell. Glycolysis and the Krebs cycle are also closely linked to the energy needs of the cell. The abundance of ATP, NADH and pathway intermediates regulates key steps in these pathways so that are activated when energy is required to feed the electron transport system and they are inhibited when not needed to save metabolic energy. If oxygen is absent, electron transport and the Kreb's cycle rapidly halt, leaving glycolysis and fermentation as the main means of energy production. During aerobic exercise, the rapid consumption of ATP leads to use of the proton gradient to make more ATP, increased electron transport to regenerate the proton gradient, increased oxygen consumption, and increased activity of the Kreb's cycle and glycolysis to supply high energy electrons to drive electron transport. Uncoupling agents allow protons to flow across the mitochondrial membrane without producing ATP. The chemical compound dinitrophenol (DNP), for example, can transport protons to flow across the inner mitochondrial membrane without ATP synthase. In the presence of dinitrophenol, energy is consumed to pump protons out of mitochondria, but this energy is not recaptured in chemical form in ATP. Instead, this energy is released as heat. Dinitrophenol was once used as diet remedy to lose weight without exercise or diet, but this compound is a metabolic poison and resulted in deaths in when purposefully given to humans. Proteins also can act as uncoupling agents in the mitochondria. A mitochondrial uncoupling protein is found in brown adipose tissue. An increase in the activity of uncoupling proteins increases heat production by allowing protons to flow down their gradient without making ATP and may serve as protection against cold, as well as a potential means of obesity control.
